# leukocyte proliferation

Organism: Sus scrofa
Source: Gene Ontology annotations
Aspect: biological process
Evidence codes: IEA electronic annotation; ISS sequence or structural similarity

The expansion of a leukocyte population by cell division.

Genes annotated directly (1):
- F2RL1 (F2R like trypsin receptor 1): involved in, ISS; IEA

Further genes annotated to more specific terms (25):
- EMP2 (epithelial membrane protein 2)
- GJA1 (gap junction protein alpha 1)
- PCYT1A (phosphate cytidylyltransferase 1A, choline)
- CTPS1 (CTP synthase 1)
- CD19 (CD19 molecule)
- GAPT (GRB2 binding adaptor protein, transmembrane)
- ELF4 (E74 like ETS transcription factor 4)
- CD79A (CD79a molecule)
- SLAMF1 (signaling lymphocytic activation molecule family member 1)
- NFKBIZ (NFKB inhibitor zeta)
- CD40LG (CD40 ligand)
- CSF1 (colony stimulating factor 1)
- HSPD1 (heat shock protein family D (Hsp60) member 1)
- TNFSF18 (TNF superfamily member 18)
- CSF1R (colony stimulating factor 1 receptor)
- CD70 (CD70 molecule)
- RASGRP1 (RAS guanyl releasing protein 1)
- MSN (moesin)
- MEF2C (myocyte enhancer factor 2C)
- EBI3 (Epstein-Barr virus induced 3)
- TREM2 (triggering receptor expressed on myeloid cells 2)
- IL34 (interleukin 34)
- CLU (clusterin)
- VAV1 (vav guanine nucleotide exchange factor 1)
- PTPRC (protein tyrosine phosphatase receptor type C)

Identifier: GO:0070661
Parent terms: is a cell population proliferation
Child terms with annotated genes: mononuclear cell proliferation (20); macrophage proliferation (5)
